Organism: Homo sapiens
Source: ChEA3 tissue library, retina
Content: genes co-expressed with the factor in samples of this tissue

Co-expressed genes (300):
NOA1, NSMCE2, DPH5, AC004813.1, MRPL30, ZNF16, THG1L, EIF3M, RP11-55K22.2, KICS2, CCNC, ZNF496, UBXN8, TATDN1, TMEM140, ABRAXAS1, PRORP, TIRAP, NMNAT1, TIGD6, RPL5P4, RMND1, WDR12, GPR63, ZRANB3,
CH17-264B6.4, MTIF2, NMD3, MRPS33, ATG10, ZNF684, CMBL, MED18, RPL12, POLR1B, AC009967.3, NUTM2G, TOP1MT, LYRM4, METTL21A, RPS4XP14, ATG7, RPS15AP6, DTWD2, PMS2, RP11-648O15.1, PECR, RABEPK, RAD51B, POU5F1B,
TRAF3IP2, RPS14, ANAPC10, NIT2, QRSL1, CDC42P5, C14orf93, NUTM2B, PHKG1, BTF3L4P2, MRPL42, AC010240.2, KCTD18, ERVFRD-1, ZNF2, TRUB2, AC129778.2, ZC2HC1C, PUS10, RP11-355O1.7, COA1, RCL1, PCCB, C5orf22, RPL7P11,
ZNF92, MMACHC, IGSF5, HMGCL, IRF5, MKNK1, HSD17B7, SDHAF4, RFT1, CTC-463N11.1, GJB7, FAM86C2P, LSM8, ABHD1, AC004893.10, RNF135, MINDY4, TMEM135, PHB1P2, AP004289.1, SLC60A2, TMEM184A, LIAS, STKLD1, EIF2D,
RPL7AP60, CHCHD3, RPL32P29, PIP5K1P1, AF111168.1, ERCC8, GTF2IP11, FAM186B, AC008810.1, AL135745.1, RAB42, GSTZ1, C2orf15, RP11-407P15.1, PHYKPL, DLEC1, PPIL3, OLA1, SPTLC1, TRIM17, SYCP3, TMEM209, EEF1B2, HNRNPA1P15, RHBDL2,
GUSBP3, SFXN4, PKD2L2, GVQW1, KNOP1P2, WDR3, ACP6, TBC1D27P, ZFAND1, NPM1P29, EIF2A, KLC3, AP000662.9, CTD-2179L22.1, DDX31, MAP1LC3B2, HNRNPA1P14, CYP20A1, HUS1, ZNF563, ASCC1, RPS11P6, FAM86EP, AFMID, ZNF517,
WDSUB1, CFAP20DC, PPM1M, RPL5P23, RP11-797J4.1, MRPS27, RP11-815J4.6, RPS2P5, CFAP68, NARS2, BPNT1, CCNG1, RMP64, ETF1P2, DEPDC4, BTBD18, BLOC1S5, KYAT3, AL136097.1, SETD9, RP11-792A8.1, DIABLO, RACK1, GEMIN2, NUTM2A,
AC121251.1, HSP90AB2P, RP11-188C12.2, GARNL3, MCCC2, RPL17P50, RP11-2H8.4, SLC66A3, GNPDA1, TATDN1P1, CCNB3P1, DAGLB, PDCD2, RP11-468E2.4, RPS18, BCKDHB, PRH2, HNRNPA1P68, PABPC1P1, RP11-99A14.1, AC012066.1, SLC18B1, SSBP1, NFKBIE, METTL15P1,
PGPEP1, GLB1L, ACP7, SPDYE8, WTAPP1, SIGLEC15, SLC25A38, SRP19, BET1, METTL15, RNF32, CPT2, TTC16, DGAT2, RP11-384B12.3, SLC25A26, IMMP2L, RP11-157K17.5, AC083822.2, RPL23AP32, TSSC2, PARS2, TNFAIP8, GJD4, SRP72P2,
HNRNPA1P40, RP11-211A18.2, NANOGP5, UBE3D, COMMD10, AP002381.2, NUDCD2, TXNRD3, MRPS15, RPL12P21, SHOC1, GGNBP1, C9orf85, RP11-17G11.1, ANAPC1P1, NBPF3, MTCO1P12, NAT10, NBPF25P, RP11-767L7.1, EEF1B2P7, EFCAB10, WARS2, OR7E38P, ZPR1,
RP3-476K8.4, KRT18P31, MPLKIP, RABGGTB, RPS3AP44, POLR1E, RP11-354K4.1, RP11-288H12.3, CCNB1IP1, FXN, AC073333.1, MTARC2, GGCX, MTMR12, NUAK2, LTA4H, RPL37P6, HNRNPCP7, SLC35A3, KCNMB3, AL590235.1, TMEM68, LIMD1, KIF17, RP4-814D15.2,
CELP, PDCD6IPP1, FTH1P4, RP11-384B12.2, ATP8A2P2, THADA, OFD1P17, NTAQ1, RDH13, DRAM2, AP004289.2, RP5-1115A15.2, PDSS1, SMPD2, PRICKLE3, AC097721.1, RP11-211A18.1, RBM43, RPL3P6, INVS, RP11-549L6.2, MTERF1, RBM7, DUSP28, MCOLN3

Transcription factor: ZNF277 (zinc finger protein 277)
